VSIR (Homo sapiens): relations recorded in curated interaction databases

VSIR interacts with APOD (IntAct/BioGRID) [PMID 32296183]; ASGR1 (IntAct/BioGRID) [PMID 32296183]; ATP6V0C (IntAct/BioGRID) [PMID 32296183]; BMP10 (IntAct/BioGRID) [PMID 32296183]; C14orf180 (IntAct/BioGRID) [PMID 32296183]; CCL4L1 (IntAct/BioGRID) [PMID 32296183]; CCL4L2 (IntAct/BioGRID) [PMID 32296183]; CLEC7A (IntAct/BioGRID) [PMID 32296183]; CLRN2 (IntAct/BioGRID) [PMID 32296183]; CNIH3 (IntAct/BioGRID) [PMID 32296183]; DOLK (IntAct/BioGRID) [PMID 32296183]; HNRNPH1 (BioGRID) [PMID 26760575]; MS4A13 (IntAct/BioGRID) [PMID 32296183]; PLPP6 (IntAct/BioGRID) [PMID 32296183]; PLPPR2 (IntAct/BioGRID) [PMID 32296183]; PLSCR1 (IntAct/BioGRID/HPRD) [PMID 16189514]; SLC35B1 (IntAct/BioGRID) [PMID 32296183]; SLC35B4 (IntAct/BioGRID) [PMID 32296183]; SMAD3 (IntAct/BioGRID/HPRD) [PMID 15231748]; SMCO4 (IntAct/BioGRID) [PMID 32296183]; TMEM100 (IntAct/BioGRID) [PMID 32296183]; TMEM14C (IntAct/BioGRID) [PMID 32296183]; TMEM218 (IntAct/BioGRID) [PMID 32296183]; TMEM229B (IntAct/BioGRID) [PMID 32296183]; TMEM97 (IntAct/BioGRID) [PMID 32296183].
VSIR interacts with TNF (IntAct/BioGRID) [PMID 32296183]; TSPAN2 (IntAct/BioGRID) [PMID 32296183]; TSPO2 (IntAct/BioGRID) [PMID 32296183]; VAMP3 (IntAct/BioGRID) [PMID 32296183].